negative regulation of smoothened signaling pathway involved in dorsal/ventral neural tube patterning
Mus musculus, Gene Ontology annotations

Any process that stops, prevents or reduces the frequency, rate or extent of smoothened signaling pathway involved in dorsal/ventral neural tube patterning.

Identifier: GO:1901621
Synonyms: down regulation of hedgehog signaling pathway involved in dorsal/ventral neural tube patterning; down regulation of hh signaling pathway involved in dorsal/ventral neural tube patterning; down regulation of smoothened signaling pathway involved in dorsal/ventral neural tube patterning; down regulation of smoothened signalling pathway involved in dorsal/ventral neural tube patterning; down-regulation of hedgehog signaling pathway involved in dorsal/ventral neural tube patterning; down-regulation of hh signaling pathway involved in dorsal/ventral neural tube patterning
Parent terms: is a negative regulation of smoothened signaling pathway; is a regulation of smoothened signaling pathway involved in dorsal/ventral neural tube patterning
Regulates: negatively regulates smoothened signaling pathway involved in dorsal/ventral neural tube patterning
Aspect: biological process
Evidence codes: IMP mutant phenotype

Genes annotated directly (1):
- Gpr161 (G protein-coupled receptor 161): involved in, IMP PMID:23332756
